GOBP_V_D_J_RECOMBINATION
Homo sapiens, MSigDB 2026.2.Hs, GO biological process

V(D)J recombination

Exact source: GO:0033151

Members (15):
- CYREN (cell cycle regulator of NHEJ)
- DCAF1 (DDB1 and CUL4 associated factor 1)
- HMGB1 (high mobility group box 1)
- HMGB2 (high mobility group box 2)
- LIG4 (DNA ligase 4)
- NCAPH (non-SMC condensin I complex subunit H)
- NHEJ1 (non-homologous end joining factor 1)
- PRKDC (protein kinase, DNA-activated, catalytic subunit)
- RAG1 (recombination activating 1)
- RAG2 (recombination activating 2)
- SMC2 (structural maintenance of chromosomes 2)
- SMC4 (structural maintenance of chromosomes 4)
- TCF3 (transcription factor 3)
- XRCC4 (X-ray repair cross complementing 4)
- YY1 (YY1 transcription factor)
